GO term: centriole replication
Species: Sus scrofa
Database: Gene Ontology annotations
Description: The cell cycle process in which a daughter centriole is formed perpendicular to an existing centriole. An immature centriole contains a ninefold radially symmetric array of single microtubules; mature centrioles consist of a radial array of nine microtubule triplets, doublets, or singlets depending upon the species and cell type. Duplicated centrioles also become the ciliary basal body in cells that form cilia during G0.
Identifier: GO:0007099
Synonyms: centriole duplication
Parent terms: is a cell cycle process; is a centriole assembly; part of centrosome duplication
Child terms with annotated genes: centriole elongation (4)
Aspect: biological process
Evidence codes: IBA biological aspect of ancestor; IEA electronic annotation

Genes annotated directly (2):
- CCP110 (centriolar coiled-coil protein 110): involved in, IEA; IBA
- CNTROB (centrobin, centriole duplication and spindle assembly protein): involved in, IEA; IBA

Genes annotated directly: involved in, IBA; IEA (7):
CEP135 CEP152 CEP44 CEP63 CETN2 SASS6 WDR62

Genes annotated directly: involved in, IBA (6):
CCDC57, CEP72, CETN1, CETN4, DEUP1, RTTN

Genes annotated directly: involved in, IEA (8):
- CDK2 (cyclin dependent kinase 2)
- CDK5RAP2 (CDK5 regulatory subunit associated protein 2)
- CEP295 (centrosomal protein 295)
- CEP85 (centrosomal protein 85)
- CPAP (centrosome assembly and centriole elongation protein)
- PITPNM3 (PITPNM family member 3)
- PLK4 (polo like kinase 4)
- POC1B (POC1 centriolar protein B)

Further genes annotated to more specific terms (3):
- C2CD3 (C2 domain containing 3 centriole elongation regulator)
- POC5 (POC5 centriolar protein)
- WDR90 (WD repeat domain 90)
